# Abnormal Thoracic Cavity Morphology MP:0004733

Organism: Mus musculus
Source: Enrichr library MGI Mammalian Phenotype Level 4 2024
Set type: genes associated with a phenotype
Resource: http://www.informatics.jax.org/

Genes (11):
- Cacna1s (calcium channel, voltage-dependent, L type, alpha 1S subunit)
- Creb3l2 (cAMP responsive element binding protein 3-like 2)
- Dnah11 (dynein, axonemal, heavy chain 11)
- Foxh1 (forkhead box H1)
- Ifng (interferon gamma)
- Lama5 (laminin, alpha 5)
- Nckap1l (NCK associated protein 1 like)
- Nkx2-1 (NK2 homeobox 1)
- Nkx3-2 (NK3 homeobox 2)
- Ptch1 (patched 1)
- Wnt5a (WNT family member 5A)
